Gene list: sodium ion export
Species: Homo sapiens
Database: Harmonizome dataset GO Biological Process Annotations 2015
Description: The directed movement of sodium ions out of a cell or organelle. (Gene Ontology, GO_0071436)
Link: http://amigo.geneontology.org/amigo/term/GO:0071436
Set type: biological process

Genes (8):
ATP1A1 ATP1A2 ATP1A3 ATP1B1 ATP1B2 ATP1B3 FXYD2 SLC9A1
